Organism: Mus musculus
Source: Enrichr library MGI Mammalian Phenotype 2017
Set type: genes associated with a phenotype

Genes (22):
- Abcb4 (ATP-binding cassette, sub-family B member 4)
- Acot13 (acyl-CoA thioesterase 13)
- Cd63 (CD63 antigen)
- Cyp27a1 (cytochrome P450, family 27, subfamily a, polypeptide 1)
- CYP4F12
- Dio1 (deiodinase, iodothyronine, type I)
- Dio2 (deiodinase, iodothyronine, type II)
- Ednrb (endothelin receptor type B)
- Ffar3 (free fatty acid receptor 3)
- Glp2r (glucagon-like peptide 2 receptor)
- Ppox (protoporphyrinogen oxidase)
- Kcnma1 (potassium large conductance calcium-activated channel, subfamily M, alpha member 1)
- Ncoa6 (nuclear receptor coactivator 6)
- P2ry13 (purinergic receptor P2Y, G-protein coupled 13)
- Pgm3 (phosphoglucomutase 3)
- Pnlip (pancreatic lipase)
- Rad23b (RAD23 homolog B, nucleotide excision repair protein)
- Reg3g (regenerating islet-derived 3 gamma)
- Ret (ret proto-oncogene)
- Slc26a3 (solute carrier family 26, member 3)
- Slc51a (solute carrier family 51, alpha subunit)
- Spta1 (spectrin alpha, erythrocytic 1)

Gene set: MP:0003868 abnormal feces composition
